Organism: Rattus norvegicus
Source: miEAA, miRWalk GO mature

microRNAs (36):
rno-miR-543-5p, rno-miR-338-3p, rno-miR-292-5p, rno-miR-138-5p, rno-miR-30a-5p, rno-miR-92a-3p, rno-miR-223-3p, rno-miR-29a-3p, rno-miR-206-3p, rno-miR-30e-5p, rno-miR-26b-5p, rno-miR-290, rno-let-7c-5p, rno-miR-21-5p, rno-miR-382-5p, rno-miR-146a-5p, rno-miR-30c-5p, rno-miR-133b-3p, rno-let-7i, rno-let-7b-5p, rno-let-7a-5p, rno-miR-134-5p, rno-let-7i-5p, rno-let-7b, rno-miR-25-3p,
rno-miR-34a-5p, rno-miR-133a-3p, rno-miR-128-3p, rno-miR-29c-3p, rno-miR-92b-3p, rno-let-7d-3p, rno-miR-1-3p, rno-miR-320-3p, rno-miR-29b-3p, rno-miR-129-5p, rno-miR-185-5p

microRNA set: GO0048471 perinuclear region of cytoplasm
